PFOCR Pathway Figure Associations 2024
Organism: Homo sapiens
Source: Harmonizome
Sets of genes/proteins extracted from pathway figures in research publications using optical character recognition, updated for 2024

HNRNPA2B1, KRAS, TRIM21 (PMC10505224__F0; By hindering hnRNPA2B1 from binding to the E3 ubiquitin ligase TRIM21, whose mediated ubiquitin-dependent degradation was thereby inhibited, CRNDE protected the stability of hnRNPA2B1’s high protein expression in CRC (Pathway Figure Optical Character Recognition, ))
ACE2, CDC42, SWI5 (PMC1847380__F14; Signaling pathways leading to pseudohyphal growth (Pathway Figure Optical Character Recognition, ))
BCL10, IL1B, MALT1 (PMC1766317__F5; Model: A similar CARMA-Bcl10-MALT1 signaling pathway mediates NFKB activation in response to antigen receptor stimulation in lymphocytes and AT1R stimulation in liver cells (Pathway Figure Optical Character Recognition, ))
AR, BAD, POTEH (PMC2566525__F8; Schematic view of part of the IGF-1 and integrin signaling pathway genes transcribed by hNCC (Pathway Figure Optical Character Recognition, ))
CDK2, CTNNB1, NOX4, SOX8 (PMC10341681__F4; Signaling pathways and targets of saponins against neuroinflammation in AD (Pathway Figure Optical Character Recognition, ))
CLPS, LBP, MMP1, MSRA, RP1 (PMC2947987__F3; Genome of a Pathogenic Rhodococcus: Cooptive Virulence Underpinned by Key Gene Acquisitions (Pathway Figure Optical Character Recognition, ))
CTNNB1, CYP19A1, FSHR, GREM1, IGF1R, SF1 (PMC2696328__F5; Proposed model for the effect of HPTE in the granulosa cell (Pathway Figure Optical Character Recognition, ))
JAK1, SOCS3, STAT1, STAT3 (PMC2749259__F2; Hypothetical diagram of possible sites of action of non-opioids in the regulatory pathway of IL-6 (Pathway Figure Optical Character Recognition, ))
IL17RA, IL6, IRF3, MYD88, TRAF6 (PMC10819295__F2; Possible signaling pathways activated by ORF8 (Pathway Figure Optical Character Recognition, ))
GAL, GALE, GALT (PMC2075035__F4; Scheme of the LNB/GNB pathway in B (Pathway Figure Optical Character Recognition, ))
AQP1, BAX, CAT, MYD88, TLR4 (PMC11054595__F2; Mechanisms or pathways associated with sepsis-induced ALI (Pathway Figure Optical Character Recognition, ))
ADAM10, HEY1, HEY2, JAG1, SOX2, STAT3 (PMC11359136__F3; HCMV regulates the Notch signaling pathway (Pathway Figure Optical Character Recognition, ))
CIT, GAD1, PCK1, TH (PMC1682015__F2; Example pathway structures based on Z-scores of reactions, which demonstrate the metabolomic response of the selected reactions in the reported case studies, namely, the effect of an altered redox metabolism and aerobic/anaerobic growth (Pathway Figure Optical Character Recognition, ))
IL1R1, IL1R2, IL1RAP, IRAK4, MYD88 (PMC10944040__F3; Antagonism of IL‐1 signaling pathway (Pathway Figure Optical Character Recognition, ))
IRAK4, MYD88, RELA, TNF, TRAF6 (PMC10336275__F3; CREB-induced immune response (Pathway Figure Optical Character Recognition, ))
BAG2, CDKN1A, MDM2, PINK1, PRKN, TP53 (PMC11016796__F2; Proteomic analyses on chicken breast meat with white striping myopathy (Pathway Figure Optical Character Recognition, ))
PARG, SQSTM1, TRPM2 (PMC11355545__F8; Schematic depicting the signaling pathway ROS/PARP/TRPM2 that causes SiNPs-induced lung inflammation in mice (Pathway Figure Optical Character Recognition, ))
EPO, MTOR, VHL (PMC11016731__F2; Mechanism of tumor cell genesis induced by hypoxia inducible factor (HIF) (Pathway Figure Optical Character Recognition, ))
ABL1, JAK2, SOCS3, STAT3, STAT5A, STAT5B (PMC3138766__F6; JAK2 V617F-Dependent Upregulation of PU.1 Expression in the Peripheral Blood of Myeloproliferative Neoplasm Patients (Pathway Figure Optical Character Recognition, ))
GSDMD, MAVS, MYD88, NLRP3, TNF (PMC10604974__F3; Activation mechanism of the NLRP3 inflammasome (Pathway Figure Optical Character Recognition, ))
BIN2, EBF1, EBF2, TF (PMC11049935__F5; Plant hormone signaling pathways and related DEGs (Pathway Figure Optical Character Recognition, ))
ACO2, FH, G6PD, PGD, PGLS, RPIA (PMC10535041__F5; Antagonistic Activity of Oroxylin A against Fusariumxa0graminearum and Its Inhibitory Effect on Zearalenone Production (Pathway Figure Optical Character Recognition, ))
IDH1, OGDH, PGK1 (PMC10149907__F5; Regulatory mechanisms and inhibitors of isocitrate dehydrogenase 1 in cancer (Pathway Figure Optical Character Recognition, ))
FOSB, SRF, TAP1 (PMC2685661__F10; NO/cGMP and calcium signaling in osteoblast mechanotransduction (Pathway Figure Optical Character Recognition, ))
APC, CD28, CD80, CD86 (PMC10881233__F2; Action of cryoablation combined with immune checkpoint blockers (Pathway Figure Optical Character Recognition, ))
MEA1, MID2, OPA1, RET, SELL (PMC1409799__F4; MAPK signaling pathways (Pathway Figure Optical Character Recognition, ))
CBL, GSS (PMC2593676__F6; Gene expression and metabolite levels in the distal network pathways related to Met- and Trp-derived GS biosynthesis (Pathway Figure Optical Character Recognition, ))
MTOR, RHEB, TSC1, TSC2 (PMC2408433__F1; Glucose transport regulation by the Akt/TSC pathway (Pathway Figure Optical Character Recognition, ))
IL18, IL6, LGR4, NFATC1 (PMC11019011__F6; Traditional Chinese medicine in osteoporosis: from pathogenesis to potential activity (Pathway Figure Optical Character Recognition, ))
BHMT, MTHFR, MTR, MTRR, RFC1 (PMC2694962__F1; Schematic illustration of overview of one-carbon metabolism pathway, linking to methylation reactions and nucleotide synthesis (Pathway Figure Optical Character Recognition, ))
